# BBX31 binding targets (part 2 of 2)

Organism: Arabidopsis thaliana
Source: Plant Cistrome DAP-seq (O'Malley et al. 2016)
Assay: DAP-seq on native, methylated leaf genomic DNA
Peaks: 16775
Target rule: peak summit from 1,000 bp upstream to 200 bp downstream of the gene start

Genes with a peak near their start, continued:
AT4G17670, AT4G17720, AT4G17760, AT4G17800, AT4G17810, AT4G17900, AT4G17960, AT4G17990, AT4G18150, AT4G18220, AT4G18280, AT4G18282, AT4G18340, AT4G18425, AT4G18465, AT4G18500, AT4G18520, AT4G18530, AT4G18570, AT4G18630, AT4G18815, AT4G18820, AT4G18840, AT4G18850, AT4G19060,
AT4G19150, AT4G19160, AT4G19180, AT4G19200, AT4G19250, AT4G19360, AT4G19380, AT4G19400, AT4G19410, AT4G19440, AT4G19460, AT4G19530, AT4G19570, AT4G19580, AT4G19590, AT4G19670, AT4G19760, AT4G19830, AT4G19925, AT4G19930, AT4G19950, AT4G20040, AT4G20095, AT4G20150, AT4G20160,
AT4G20430, AT4G20760, AT4G20770, AT4G20790, AT4G20800, AT4G20880, AT4G20930, AT4G20970, AT4G21240, AT4G21920, AT4G22060, AT4G22160, AT4G22170, AT4G22212, AT4G22214, AT4G22280, AT4G22350, AT4G22360, AT4G22440, AT4G22513, AT4G22770, AT4G22860, AT4G22960, AT4G22980, AT4G23040,
AT4G23050, AT4G23110, AT4G23370, AT4G23380, AT4G23390, AT4G23440, AT4G23520, AT4G23610, AT4G23720, AT4G23770, AT4G23870, AT4G24015, AT4G24050, AT4G24110, AT4G24175, AT4G24204, AT4G24300, AT4G24310, AT4G24420, AT4G24565, AT4G24610, AT4G24710, AT4G24974, AT4G25030, AT4G25330,
AT4G25433, AT4G25580, AT4G25835, AT4G25870, AT4G25885, AT4G25980, AT4G26020, AT4G26040, AT4G26130, AT4G26280, AT4G26390, AT4G26483, AT4G26490, AT4G26540, AT4G26580, AT4G26582, AT4G26660, AT4G26675, AT4G26701, AT4G26710, AT4G26830, AT4G26910, AT4G26920, AT4G26950, AT4G27240,
AT4G27350, AT4G27360, AT4G27415, AT4G27435, AT4G27450, AT4G27480, AT4G27560, AT4G27585, AT4G27590, AT4G27595, AT4G27740, AT4G27745, AT4G27870, AT4G27885, AT4G27890, AT4G27980, AT4G28100, AT4G28150, AT4G28290, AT4G28300, AT4G28330, AT4G28430, AT4G28650, AT4G28770, AT4G28775,
AT4G28780, AT4G28800, AT4G28811, AT4G28815, AT4G28840, AT4G28940, AT4G29020, AT4G29033, AT4G29035, AT4G29100, AT4G29103, AT4G29450, AT4G29580, AT4G29640, AT4G29650, AT4G29654, AT4G29680, AT4G29790, AT4G29920, AT4G29950, AT4G29960, AT4G30020, AT4G30040, AT4G30130, AT4G30250,
AT4G30330, AT4G30350, AT4G30410, AT4G30470, AT4G30500, AT4G30620, AT4G30630, AT4G30770, AT4G30940, AT4G31000, AT4G31030, AT4G31100, AT4G31110, AT4G31140, AT4G31240, AT4G31248, AT4G31250, AT4G31265, AT4G31280, AT4G31330, AT4G31360, AT4G31450, AT4G31460, AT4G31640, AT4G31660,
AT4G31740, AT4G31830, AT4G32000, AT4G32020, AT4G32030, AT4G32105, AT4G32140, AT4G32160, AT4G32295, AT4G32330, AT4G32475, AT4G32480, AT4G32600, AT4G32620, AT4G32670, AT4G32700, AT4G32780, AT4G32785, AT4G32820, AT4G32860, AT4G32920, AT4G32924, AT4G32930, AT4G32950, AT4G32960,
AT4G32990, AT4G33110, AT4G33160, AT4G33170, AT4G33560, AT4G33590, AT4G33700, AT4G33740, AT4G33870, AT4G33900, AT4G33960, AT4G33985, AT4G34180, AT4G34220, AT4G34320, AT4G34540, AT4G34555, AT4G34588, AT4G34600, AT4G34630, AT4G34750, AT4G34840, AT4G34960, AT4G35070, AT4G35120,
AT4G35165, AT4G35270, AT4G35380, AT4G35510, AT4G35660, AT4G35720, AT4G35733, AT4G35850, AT4G35987, AT4G36080, AT4G36140, AT4G36180, AT4G36190, AT4G36430, AT4G36470, AT4G36520, AT4G36550, AT4G36590, AT4G36750, AT4G36840, AT4G36970, AT4G36988, AT4G37022, AT4G37080, AT4G37100,
AT4G37110, AT4G37180, AT4G37210, AT4G37220, AT4G37240, AT4G37250, AT4G37280, AT4G37290, AT4G37295, AT4G37380, AT4G37520, AT4G37530, AT4G37550, AT4G37660, AT4G37690, AT4G37860, AT4G37900, AT4G38050, AT4G38215, AT4G38340, AT4G38380, AT4G38480, AT4G38670, AT4G38780, AT4G38781,
AT4G38790, AT4G38900, AT4G38950, AT4G39040, AT4G39170, AT4G39190, AT4G39240, AT4G39270, AT4G39290, AT4G39380, AT4G39600, AT4G39680, AT4G39700, AT4G39720, AT4G39750, AT4G39753, AT4G39790, AT4G39810, AT4G39840, AT4G39860, AT4G39865, AT4G39870, AT4G40045, AT5G01020, AT5G01030,
AT5G01140, AT5G01170, AT5G01200, AT5G01365, AT5G01430, AT5G01440, AT5G01445, AT5G01660, AT5G01710, AT5G01712, AT5G01720, AT5G01732, AT5G01850, AT5G01860, AT5G02330, AT5G02430, AT5G02480, AT5G02550, AT5G02570, AT5G02580, AT5G02640, AT5G02670, AT5G02680, AT5G02760, AT5G02910,
AT5G02940, AT5G02950, AT5G03130, AT5G03180, AT5G03220, AT5G03230, AT5G03250, AT5G03310, AT5G03330, AT5G03380, AT5G03390, AT5G03440, AT5G03445, AT5G03460, AT5G03560, AT5G03580, AT5G03590, AT5G03640, AT5G03795, AT5G03820, AT5G03830, AT5G03837, AT5G03870, AT5G03980, AT5G03990,
AT5G04120, AT5G04160, AT5G04170, AT5G04310, AT5G04350, AT5G04460, AT5G04550, AT5G04690, AT5G04710, AT5G04730, AT5G04780, AT5G04860, AT5G04885, AT5G04980, AT5G05010, AT5G05020, AT5G05050, AT5G05140, AT5G05190, AT5G05300, AT5G05310, AT5G05365, AT5G05420, AT5G05530, AT5G05657,
AT5G05790, AT5G05795, AT5G05830, AT5G05840, AT5G05985, AT5G06020, AT5G06043, AT5G06060, AT5G06125, AT5G06130, AT5G06330, AT5G06370, AT5G06380, AT5G06470, AT5G06480, AT5G06610, AT5G06630, AT5G06670, AT5G06685, AT5G06700, AT5G06730, AT5G07020, AT5G07040, AT5G07152, AT5G07260,
AT5G07310, AT5G07322, AT5G07330, AT5G07360, AT5G07410, AT5G07430, AT5G07475, AT5G07710, AT5G07740, AT5G07790, AT5G07800, AT5G07810, AT5G07940, AT5G07980, AT5G08010, AT5G08139, AT5G08180, AT5G08350, AT5G08520, AT5G08670, AT5G08680, AT5G09340, AT5G09345, AT5G09445, AT5G09460,
AT5G09461, AT5G09462, AT5G09463, AT5G09720, AT5G09800, AT5G09850, AT5G10020, AT5G10040, AT5G10235, AT5G10278, AT5G10290, AT5G10350, AT5G10460, AT5G10570, AT5G10580, AT5G10625, AT5G10650, AT5G10750, AT5G10770, AT5G10820, AT5G10830, AT5G10890, AT5G10950, AT5G10970, AT5G10980,
AT5G11020, AT5G11130, AT5G11140, AT5G11325, AT5G11360, AT5G11370, AT5G11416, AT5G11470, AT5G11475, AT5G11500, AT5G11570, AT5G11580, AT5G11660, AT5G11770, AT5G11780, AT5G11910, AT5G11960, AT5G11970, AT5G11990, AT5G12190, AT5G12236, AT5G12310, AT5G12320, AT5G12440, AT5G12460,
AT5G12470, AT5G12890, AT5G12900, AT5G12910, AT5G12930, AT5G12970, AT5G13090, AT5G13181, AT5G13310, AT5G13370, AT5G13410, AT5G13760, AT5G13770, AT5G13880, AT5G13970, AT5G13980, AT5G14210, AT5G14370, AT5G14390, AT5G14480, AT5G14495, AT5G14770, AT5G14850, AT5G14860, AT5G14940,
AT5G14970, AT5G15254, AT5G15260, AT5G15265, AT5G15520, AT5G15560, AT5G15640, AT5G15660, AT5G15670, AT5G15790, AT5G15815, AT5G15820, AT5G15845, AT5G15940, AT5G16010, AT5G16030, AT5G16090, AT5G16110, AT5G16230, AT5G16285, AT5G16286, AT5G16450, AT5G16460, AT5G16470, AT5G16567,
AT5G16610, AT5G16680, AT5G16700, AT5G16720, AT5G16870, AT5G16880, AT5G17070, AT5G17073, AT5G17080, AT5G17140, AT5G17190, AT5G17270, AT5G17440, AT5G17470, AT5G17570, AT5G17630, AT5G17730, AT5G17750, AT5G17840, AT5G17847, AT5G17850, AT5G17960, AT5G17980, AT5G18260, AT5G18310,
AT5G18403, AT5G18420, AT5G18460, AT5G18500, AT5G18550, AT5G18750, AT5G18980, AT5G18990, AT5G19060, AT5G19120, AT5G19130, AT5G19172, AT5G19420, AT5G19430, AT5G19510, AT5G19700, AT5G19870, AT5G19875, AT5G19900, AT5G19950, AT5G19960, AT5G20045, AT5G20100, AT5G20120, AT5G20600,
AT5G20610, AT5G20700, AT5G20810, AT5G20840, AT5G20860, AT5G20885, AT5G20940, AT5G20950, AT5G21030, AT5G21090, AT5G21222, AT5G21910, AT5G21970, AT5G22090, AT5G22180, AT5G22190, AT5G22210, AT5G22310, AT5G22340, AT5G22430, AT5G22550, AT5G22560, AT5G22600, AT5G22660, AT5G22730,
AT5G22780, AT5G22791, AT5G22810, AT5G22850, AT5G22860, AT5G22920, AT5G22930, AT5G22990, AT5G23027, AT5G23100, AT5G23170, AT5G23240, AT5G23280, AT5G23350, AT5G23360, AT5G23370, AT5G23380, AT5G23390, AT5G23400, AT5G23405, AT5G23480, AT5G23760, AT5G23830, AT5G23850, AT5G24000,
AT5G24010, AT5G24165, AT5G24220, AT5G24230, AT5G24240, AT5G24250, AT5G24390, AT5G24430, AT5G24460, AT5G24570, AT5G24600, AT5G24610, AT5G24680, AT5G24710, AT5G24735, AT5G24760, AT5G24870, AT5G24880, AT5G24890, AT5G24940, AT5G25050, AT5G25240, AT5G25280, AT5G25360, AT5G25410,
AT5G25475, AT5G25590, AT5G25770, AT5G25840, AT5G26080, AT5G26090, AT5G26100, AT5G26190, AT5G26262, AT5G26280, AT5G26300, AT5G26330, AT5G26617, AT5G26620, AT5G26630, AT5G26680, AT5G26710, AT5G26730, AT5G26740, AT5G26770, AT5G26800, AT5G26848, AT5G26912, AT5G26990, AT5G27220,
AT5G27530, AT5G27820, AT5G28040, AT5G28237, AT5G28400, AT5G28620, AT5G28690, AT5G28910, AT5G29054, AT5G29613, AT5G32440, AT5G33330, AT5G33370, AT5G34930, AT5G35100, AT5G35110, AT5G35160, AT5G35430, AT5G35470, AT5G35475, AT5G35525, AT5G35610, AT5G35950, AT5G35960, AT5G36001,
AT5G36190, AT5G36200, AT5G36260, AT5G36925, AT5G37250, AT5G37310, AT5G37474, AT5G37530, AT5G37710, AT5G37740, AT5G37750, AT5G37790, AT5G37840, AT5G37860, AT5G37900, AT5G37960, AT5G38010, AT5G38070, AT5G38160, AT5G38170, AT5G38197, AT5G38200, AT5G38212, AT5G38220, AT5G38270,
AT5G38310, AT5G38314, AT5G38320, AT5G38510, AT5G38520, AT5G38570, AT5G38650, AT5G38690, AT5G38760, AT5G38820, AT5G38895, AT5G38960, AT5G39230, AT5G39250, AT5G39380, AT5G39471, AT5G39580, AT5G39581, AT5G39770, AT5G39785, AT5G39850, AT5G39865, AT5G40000, AT5G40250, AT5G40270,
AT5G40300, AT5G40400, AT5G40470, AT5G40540, AT5G40600, AT5G40620, AT5G40640, AT5G40700, AT5G40710, AT5G40720, AT5G40855, AT5G40860, AT5G40910, AT5G40960, AT5G40970, AT5G40980, AT5G41050, AT5G41060, AT5G41100, AT5G41110, AT5G41140, AT5G41250, AT5G41310, AT5G41350, AT5G41380,
AT5G41450, AT5G41470, AT5G41580, AT5G41605, AT5G41612, AT5G41620, AT5G41630, AT5G41685, AT5G41730, AT5G41740, AT5G41750, AT5G41760, AT5G41765, AT5G41770, AT5G41800, AT5G41920, AT5G41960, AT5G41970, AT5G42053, AT5G42146, AT5G42200, AT5G42203, AT5G42232, AT5G42235, AT5G42280,
AT5G42325, AT5G42360, AT5G42370, AT5G42405, AT5G42430, AT5G42500, AT5G42570, AT5G42660, AT5G42720, AT5G42860, AT5G42905, AT5G42930, AT5G42940, AT5G42950, AT5G43000, AT5G43180, AT5G43200, AT5G43210, AT5G43230, AT5G43260, AT5G43390, AT5G43450, AT5G43455, AT5G43460, AT5G43535,
AT5G43680, AT5G43745, AT5G43755, AT5G43790, AT5G43910, AT5G43960, AT5G44040, AT5G44050, AT5G44080, AT5G44150, AT5G44260, AT5G44306, AT5G44350, AT5G44410, AT5G44550, AT5G44565, AT5G44578, AT5G44582, AT5G44630, AT5G44720, AT5G44770, AT5G44894, AT5G44910, AT5G44940, AT5G44960,
AT5G44973, AT5G45000, AT5G45120, AT5G45190, AT5G45200, AT5G45275, AT5G45310, AT5G45500, AT5G45540, AT5G45580, AT5G45620, AT5G45740, AT5G45745, AT5G46010, AT5G46080, AT5G46115, AT5G46150, AT5G46160, AT5G46170, AT5G46200, AT5G46300, AT5G46500, AT5G46550, AT5G46595, AT5G46600,
AT5G46710, AT5G46770, AT5G46780, AT5G46810, AT5G46850, AT5G46874, AT5G46910, AT5G46915, AT5G46920, AT5G46960, AT5G47000, AT5G47060, AT5G47130, AT5G47150, AT5G47160, AT5G47170, AT5G47190, AT5G47430, AT5G47435, AT5G47510, AT5G47610, AT5G47700, AT5G47710, AT5G47730, AT5G47800,
AT5G47980, AT5G48020, AT5G48060, AT5G48175, AT5G48200, AT5G48290, AT5G48385, AT5G48460, AT5G48465, AT5G48470, AT5G48490, AT5G48500, AT5G48515, AT5G48605, AT5G48630, AT5G48640, AT5G48650, AT5G48657, AT5G48660, AT5G48750, AT5G48800, AT5G48970, AT5G48980, AT5G49015, AT5G49040,
AT5G49050, AT5G49100, AT5G49130, AT5G49170, AT5G49215, AT5G49250, AT5G49260, AT5G49280, AT5G49320, AT5G49350, AT5G49370, AT5G49380, AT5G49410, AT5G49470, AT5G49530, AT5G49580, AT5G49665, AT5G49690, AT5G49700, AT5G49800, AT5G49850, AT5G49900, AT5G49960, AT5G50010, AT5G50011,
AT5G50012, AT5G50040, AT5G50120, AT5G50150, AT5G50220, AT5G50290, AT5G50310, AT5G50370, AT5G50410, AT5G50780, AT5G50801, AT5G50860, AT5G50900, AT5G50915, AT5G50970, AT5G51150, AT5G51190, AT5G51270, AT5G51340, AT5G51410, AT5G51440, AT5G51470, AT5G51510, AT5G51570, AT5G51590,
AT5G51650, AT5G51795, AT5G51800, AT5G51880, AT5G51920, AT5G52010, AT5G52070, AT5G52270, AT5G52280, AT5G52430, AT5G52700, AT5G52750, AT5G52840, AT5G52882, AT5G52940, AT5G53020, AT5G53030, AT5G53050, AT5G53140, AT5G53144, AT5G53270, AT5G53410, AT5G53420, AT5G53451, AT5G53486,
AT5G53500, AT5G53570, AT5G53730, AT5G53740, AT5G53750, AT5G53780, AT5G53790, AT5G53880, AT5G53910, AT5G54067, AT5G54210, AT5G54240, AT5G54460, AT5G54580, AT5G54720, AT5G54930, AT5G54950, AT5G54980, AT5G55050, AT5G55055, AT5G55056, AT5G55100, AT5G55270, AT5G55430, AT5G55507,
AT5G55530, AT5G55560, AT5G55620, AT5G55830, AT5G55855, AT5G55860, AT5G55950, AT5G56040, AT5G56050, AT5G56060, AT5G56075, AT5G56120, AT5G56220, AT5G56365, AT5G56430, AT5G56440, AT5G56460, AT5G56530, AT5G56570, AT5G56590, AT5G56690, AT5G56710, AT5G56745, AT5G56790, AT5G56880,
AT5G56890, AT5G56920, AT5G56990, AT5G57035, AT5G57040, AT5G57060, AT5G57123, AT5G57130, AT5G57150, AT5G57181, AT5G57330, AT5G57410, AT5G57500, AT5G57640, AT5G57710, AT5G57750, AT5G57840, AT5G57887, AT5G57910, AT5G58000, AT5G58030, AT5G58120, AT5G58340, AT5G58375, AT5G58410,
AT5G58610, AT5G58640, AT5G58660, AT5G58784, AT5G58787, AT5G58900, AT5G59000, AT5G59050, AT5G59105, AT5G59110, AT5G59360, AT5G59390, AT5G59450, AT5G59540, AT5G59770, AT5G59790, AT5G59830, AT5G60142, AT5G60150, AT5G60190, AT5G60400, AT5G60553, AT5G60610, AT5G60630, AT5G60700,
AT5G60710, AT5G60720, AT5G60730, AT5G60760, AT5G60820, AT5G61120, AT5G61140, AT5G61190, AT5G61330, AT5G61412, AT5G61445, AT5G61470, AT5G61520, AT5G61530, AT5G61570, AT5G62080, AT5G62150, AT5G62260, AT5G62360, AT5G62560, AT5G62576, AT5G62620, AT5G62660, AT5G62780, AT5G62800,
AT5G62820, AT5G62860, AT5G62890, AT5G62900, AT5G62910, AT5G62950, AT5G62960, AT5G63020, AT5G63063, AT5G63135, AT5G63180, AT5G63220, AT5G63230, AT5G63250, AT5G63260, AT5G63290, AT5G63410, AT5G63520, AT5G63710, AT5G63905, AT5G63930, AT5G63940, AT5G64030, AT5G64190, AT5G64220,
AT5G64250, AT5G64341, AT5G64342, AT5G64343, AT5G64710, AT5G64735, AT5G64816, AT5G65000, AT5G65005, AT5G65170, AT5G65180, AT5G65300, AT5G65320, AT5G65445, AT5G65575, AT5G65590, AT5G65660, AT5G65687, AT5G65920, AT5G65980, AT5G66050, AT5G66070, AT5G66150, AT5G66370, AT5G66420,
AT5G66430, AT5G66440, AT5G66500, AT5G66550, AT5G66560, AT5G66600, AT5G66607, AT5G66710, AT5G66815, AT5G66817, AT5G66820, AT5G66840, AT5G66950, AT5G67000, AT5G67020, AT5G67090, AT5G67120, AT5G67140, AT5G67170, AT5G67200, AT5G67340, AT5G67350, AT5G67430, AT5G67460, AT5G67490,
AT5G67550, AT5G67630, ATARD2, ATAUX2-11, ATB BETA, ATB' DELTA, ATBETAFRUCT4, ATBFRUCT1, ATBRXL2, ATCAD4, ATCHX1, ATCHX7, ATCHX8, ATCRT1, ATCSA-1, ATCSLC08, ATCTH, ATE1, ATFP8, ATG18C, ATG18D, ATG18G, ATG18H, ATG8B, ATGP4,
ATHB-15, AtHB23, ATHM2, AtIPCS1, AtIPCS2, ATK2, ATK4, ATL2, ATL3, ATL4, ATL4H, ATL5, ATL63, ATM1, ATMAK3, ATMND1, ATMPK13, AtMT4b, ATMYC1, ATN1, ATNTH1, ATPK7, ATPMEPCRD, ATRX, AtRZ-1b,
AtS40-3, ATSERAT3;1, ATSIK, ATTPS6, AtVEX1, ATX1, ATZW10, AUG3, AUG4, AUG6, AUG7, AUR1, AVA-P2, AVP1, AXR4, AZG2, B120, B160, BAM2, BAM3, BAM4, BAN, BAP2, BARS1, BAS1,
BAT5, BBX12, BBX13, BBX14, BBX15, BBX16, BBX19, BBX28, BBX30, BBX8, BCA3, BCAT7, BCE2, BEE2, BEH3, BEN1, BETA-OHASE 1, BG1, BGAL1, BGAL10, BGAL15, BGAL3, BGAL4, BGLU16, BGLU2,
BGLU41, BGLU47, BGLU7, BG_PPAP, bHLH104, bHLH121, BIK1, BIN2, BKI1, BLH11, BLH5, BLH6, BLH7, BLI, BLT, BME3, BNQ2, BNS, BOA, BOB1, BON2, BOP2, BOR1, BOU, BPA1,
BPM1, BPS2, BRC1, BRCA2B, BRG2, BRG3, BRI1, BRL1, BRL2, BRL3, BRX-LIKE3, BRXL4, BSK5, BSK6, BSK7, BSK8, BSL2, BTI2, BTS, BUBR1, BXL1, bZIP, bZIP16, bZIP19, bZIP2,
BZIP27, bZIP4, bZIP44, bZIP5, bZIP52, BZIP53, bZIP58, bZIP6, bZIP7, bZIP70, BZIP9, BZO1, BZO2H3, BZS1, c-NAD-MDH2, c-NAD-MDH3, C/VIF1, C/VIF2, C2, CA2, CAB2, CAD1, CALS1, CAM2, CAM5,
CAM8, CAMBP25, CAND1, Cand1, CARA, CASP, CASP3, CASP5, CAT2, CAT8, CAX7, CB5-B, CB5-C, CB5-E, CBF1, CBF4, CBL10, CBSX6, CCB1, CCH, CCP2, CCR1, CDC20.4, cdc2cAt, CDC48,
CDF1, CDF2, CDI, CDKB2;1, CDPK6, CDPK9, CDPMEK, CDS2, CDS4, CDT1, CDT1B, CEL2, CENP-C, CESA6, CF9, CH1, CHI, CHIL, CHR11, CHR38, CHR40, CHX10, CHX12, CHX18, CHX21,
CHX24, chx28, CHX3, CHX9, CIB1, CIB5, CID12, CID4, CID7, CIL, CIPK1, CIPK12, CIPK15, CIPK17, CIPK2, CIPK23, CIPK4, CIPK8, CJD1, CK1, CKA3, ckl5, ckl8, CKX6, CKX7,
CLA1, CLC-A, CLC-C, CLE14, CLE16, CLE17, CLE18, CLE19, CLE22, CLE25, CLE41, CLE42, CLE44, CLE45, CLE7, CLE9, CLL2, CLO4, CLPB2, CLPB4, CLPP3, CLT3, CML11, CML38, CML42,
CMPG2, CNGC1, CNGC14, CNGC15, CNGC8, CO, COBL7, COI1, COL2, COL9, COP1, COPT3, COR27, CP12-1, CP29, CP5, cpHsc70-2, CPI1, CPK1, CPK13, CPK23, CPK25, CPK32, CPK6, CPN60B,
Cpn60beta2, CPR1, CPSF160, cPT6, cPT9, CR4, CRC, CRCK2, CRF1, CRF10, CRF12, CRF4, CRF6, CRK1, CRK11, CRK14, CRK18, CRK19, CRK27, CRK3, CRLK1, CRLK2, CRN, CRR2, CRR3,
CRR4, CRR6, CRT1, CRY2, CRY3, CSD2, CSLA02, CSLA10, CSLB03, CSLC04, CSLC12, CSLD2, CSN5A, CSN6B, CSP3, CSTF77, CSY2, CSY5, CTR1, CUC1, CUC3, CUL1, CUL2, CUL3B, CVP2,
CW9, CWINV2, cwINV6, CXE12, CXE17, CYCA1;1, CYCA1;2, CYCA2;4, CYCA3;3, CYCA3;4, CYCB1;4, CYCB2;1, CYCB2;2, CYCB2;4, CYCB3;1, CYCD3;2, CYCD3;3, CYCD6;1, CYCP4;1, CYCT1;1, CYP51G1, CYP702A3, CYP702A8, CYP704B1, CYP705A1,
CYP705A12, CYP705A25, CYP705A32, CYP706A4, CYP706A6, CYP708A2, CYP709B1, CYP710A3, CYP710A4, CYP711A1, CYP715A1, CYP71A13, CYP71A25, CYP71B12, CYP71B19, CYP71B22, CYP71B36, CYP71B7, CYP71B8, CYP722A1, CYP72A14, CYP72A7, CYP735A2, CYP76C3, CYP77A4,
CYP77B1, CYP78A8, CYP78A9, CYP79A3P, CYP79C2, CYP81D4, CYP81D5, CYP81G1, CYP84A4, CYP88A3, CYP96A3, CYP96A9, CYP98A9, CYSD1, CYTC-2, CZF1, D27, D6PKL1, DA1, DABB1, DAC, DAG1, DAG2, DAR2, DAR3,
DAR6, DAR7, DBP1, DCF, DCL1, DCL3, DDI1, DECOY, DEG12, DEG8, DEK1, DEL1, DEL2, DELTA-OAT, DFC, DGK2, DGK6, DGK7, DGL, DGR1, DHDPS1, DHNAT1, DIC2, DIN11, DIR1,
DJ1A, DL1C, DML1, DMT2, DOF2, DOF2.4, DOR, DOT5, DPA4, DPB, DPBF2, DPMS3, DR4, DRB3, DREB19, DREB2A, DREB2B, DRIP1, DRNL, DRT101, DSEL, DTA4, DUF 10, DUF2, DUF6,
DUF9, DUR, DWA2, DWF1, DXR, E12A11, E2F3, EB1a, EBF2, EBP, EBS, EBS3, EC1.4, ECA1, ECA2, ECHIA, ECIP1, ECT11, ECT2, ECT3, ECT4, ECT5, ECT8, EDA16, EDA18,
EDA2, EDA21, EDA32, EDA34, EDA40, EDA9, EDE1, EDL3, EDS5, EEL, EFE, EFR, EGY1, EHB1, EHD1, EIF2 BETA, EIF4A-2, EIF4A1, EIL3, EIN2, EIN3, EIN4, ELC-Like, ELF3, ELF4,
ELF4-L2, ELF4-L3, ELF8, ELIP2, ELO1, ELP6, EMB1030, EMB1080, emb1138, emb1427, emb1441, EMB1444, EMB1467, EMB1865, emb1997, EMB2001, EMB2217, EMB2279, EMB2296, EMB2369, EMB2719, emb2731, emb2735, emb2746, EMB2759,
EMB2769, EMB2794, EMB2799, EMB3006, EMB3011, EMB3105, EMB3123, EML2, ENDO3, ENDO5, ENGase85B, ENODL10, ENODL14, ENODL15, ENODL16, ENODL4, ENODL5, ENODL9, ENT4, ENT6, EPS1, ERD1, ERD10, ERD15, ERD4,
ERD6, ERF104, ERF13, ERF4, ERF7, ERF73, ERF8, ERF9, ERG28, ERH3, ERL2, ERS1, ESC, ESE3, ESL1, ESR1, ET2, ETO1, EXL2, EXL7, EXO, EXO70A3, EXO70D1, EXO70F1, EXO70G1,
EXO70H4, EXO70H5, EXPA11, EXPA14, EXPA15, EXPA23, EXPA6, EXPA9, EXPB3, EXPB6, EXT12, EXT3, EXT6, EYE, F8H, FAB1C, FAB1D, FAC1, FAD2, FAF2, FAF3, FAF4, FAP2, FAS1, FAS2,
FBA4, FBH2, FBH4, FBP, FBS1, FBS4, FBW2, FC2, FD, FD3, FDH, FDM1, FED A, Fes1A, Fh5, FH6, FH8, FHL, FIB2, FIM1, FIO1, FIP1, FIP1[V], FKBP13, FLA11,
FLA12, FLA13, FLA17, FLA8, FLC, FLD, FLS6, FMO, FMO GS-OX5, FOA1, FOLB3, FOLK, FQR1, FRA3, FRA8, FRD3, FRS4, FRS7, FRUCT5, FTIP1, FTRA1, FTSH6, FUR1, FUS5, FUT12,
FUT2, FWA, FZR2, FZR3, G-TMT, G18E, G2484-1, G6PD1, G6PD2, GA2OX2, GA2OX4, GA3OX3, GAD4, GAE4, GAE5, GAE6, GAI, GALS1, GALS2, GALS3, GALT1, GAMT2, GAPA-2, GASA1, GATA1,
GATA12, GATA14, GATA19, GATA23, GATA27, GATA3, GATA5, GATA6, GATL10, GATL3, GATL4, GATL5, GAUT1, GAUT12, GAUT14, GBF6, GCP2, GDCH, GDU2, GDU4, GDU6, GEX1, GF14 PHI, GGPS1, GH3.9,
GH9B18, GH9B8, GH9C2, GH9C3, GHR1, GHS1, GID1A, GID1B, GID1C, GL3, GLB1, GLIP3, GLIP4, GLK2, GLL22, GLOX1, GLP7, GLR1.3, GLR2.2, GLR2.6, GLR2.9, GLR3.6, GLTP2, GLU1, GLU2,
GLX1, GLX2-1, GLX2-5, GLYI8, GMI1, GMII, GNA1, GOA, GolS1, GolS4, GONST4, GOS12, GOX2, GPAT1, GPK1, GPP1, GPT1, GPX2, GR-RBP3, GRF1, GRF2, GRF3, GRF5, GRF6, GRF9,
GRI, GRP16, GRP9, GRX480, GRXC1, GS2, GSH1, GSL04, GSL05, GSL1, GSL11, GSL12, GSL8, GSTF10, GSTL1, GSTL2, GSTL3, GSTT2, GSTU13, GSTU15, GSTU16, GSTU20, GSTU22, GSTU23, GSTU25,
GSTU26, GSTU3, GSTU4, GT2, GTA2, GTE7, GTL1, GulLO3, GulLO6, GUS2, GUS3, GUT1, GUT2, GYRB2, H2AXA, HA11, HA3, HA6, HA9, HAB1, HAE, HAM1, HAM4, HAP8, HAT1,
HAT14, HAT2, HAT9, HB-12, HB-2, HB-7, HB-8, HB1, HB17, HB2, HB20, HB22, HB23, HB24, HB25, HB27, HB30, HB32, HB5, HBP1, HCA2, HCF106, HCF109, HCF164, HCF243,
HCHIB, HD2C, HDA05, HDG1, HDG10, HDG11, HDG12, HDG4, HDG8, HEB1, HEC3, HEMA3, HEMG2, HGO, HHP1, HIPP20, HIR2, HIS4, HISN6B, HK1, HK2, HKT1, HL, HLL, HLS1,
HMA3, HMA5, HMG2, HMGB6, HMGS, HMT-1, HOL1, HON5, Hop1, Hop3, HP6, HRB1, HRS1, HSF1, HSF4, HSFA2, HSFA6B, HSFB4, HSL1, HSL2, HSP1, HSP60, HSP70, Hsp70-2, HSP81-3,
Hsp81.4, HSP91, HSPRO2, HTA11, HTA2, HTB2, HUA1, HVA22A, HVA22B, HVA22D, HVA22H, HWS, HXK3, HY2, HYL1, HYR1, IAA15, IAA16, IAA18, IAA2, IAA9, IAGLU, IAR3, IAR4, IBR10,
IBR3, IBR5, ICK1, ICK3, ICK6, ICU2, IDD1, IDD11, IDD14, IDD16, IDD4, IDD5, IDD7, IDH-III, IDH-IV, IDH-VI, IDH2, IDL1, IDL4, IDN2, IIL1, ILL1, ILL3, ILP1, ILR1,
IMB1, IMPA-5, IMPA-6, IMPA-7, IND, INT1, IP5PII, iPGAM1, IPT1, IQD12, IQD13, IQD14, iqd15, iqd2, IQD23, IQD25, iqd32, iqd33, Iqd4, IQD5, IQD6, IREG1, IREG2, IRT2, IRT3,
IRX12, IRX15-L, ISU1, ITN1, ITPK4, J2, J20, J8, JAL23, JAX1, JAZ11, JAZ5, JMJ18, JR1, KAC2, KAN2, KAN3, KAT1, KCO2, KCS10, KCS19, KCS9, KEA1, KIN11, Kin3,
KINESIN-13A, KING1, KLCR2, KNAT3, KNAT4, KNAT5, KNAT7, KNU, KP1, KRP6, KT1, KT2, KT5, KTF1, KTI1, KUF1, KUOX1, KUP11, KUP6, KUP9, LAC8, LACS3, LACS9, LAG13, LAS,
LBA1, LBD10, LBD11, LBD15, LBD4, LBD42, LBO1, LCBK1, LCBK2, LCR, LCR15, LCR16, LCR23, LCR26, LCR27, LCR29, LCR3, LCR30, LCR31, LCR39, LCR40, LCR41, LCR42, LCR47, LCR48,
LCR57, LCR58, LCR59, LCR62, LCR66, LCR68, LCR69, LCR80, LCR82, LD, LDA, LDL3, LEP, LEW1, LGO, LGT8, LHCA4, LHCB2.1, LHT2, LHW, LINC1, LINC3, LIP1, LNG1, LOG2,
LOG3, LOG4, LOG5, LOJ, LOL1, LOL2, LOX3, LOX4, LP1, LPP2, LPP3, LPP4, LPPepsilon1, LPPepsilon2, LPR1, LPR2, LpxA, LpxB, LpxD2, LSM3B, LSP1, LST8-2, LSU4, LTI78, LUG,
LUH, LUL4, LUP1, LYK3, MAC3A, MAD2, MAF1, MAGO, MAKR2, MAKR3, MAKR5, MAN7, MAP3KA, MAP65-5, MAP65-7, MAP70-2, MAP70-5, MAPKKK14, MAPKKK17, MAPKKK20, MAPKKK5, MAPKKK6, MAPKKK7, MAPKKK9, MAPR2,
MAT3, MBD5, MBD9, MBF1A, MBR2, MC5, MC6, MC8, MCA1, MCM5, MDAR4, MED10A, MED19A, MEE11, MEE13, MEE21, MEE32, MEE44, MEE45, MEE47, MEE55, MEE59, MEE62, MEE65, MEE9,
MEF21, MEF29, MEF3, MEKK1, MEKK3, MEMB12, MEO, MES10, MES11, MES15, MES16, MES18, MES3, MES5, MES7, MFDX2, MGL, MIA40, MIF2, MIM, MIOX5, MIR156a, MIR156e, MIR157a, MIR157b,
MIR159a, MIR160b, MIR160c, MIR162b, MIR166b, MIR166d, MIR166e, MIR166f, MIR167c, MIR168a, MIR169a, MIR169e, MIR169l, MIR169m, MIR169n, MIR171b, MIR172d, MIR393b, MIR394a, MIR395e, MIR395f, MIR396b, MIR397a, MIR398a, MIR399a,
MIR399c, MIR407, MIR414, MIR417, MIR418, MIR776, MIR779, MIR822, MIR824, MIR831, MIR837, MIR849, MIR862, MIR866, MKK3, MKK4, MKK5, MKK6, MKS1, ML1, ML2, MLO10, MLO12, MLO2, MLO6,
MLO8, MLP168, MLP423, MMT, MNS1, MNS2, MNS3, MOB1-like, MOD1, MORF3, MORF9, MOS11, MP, MPK1, MPK14, MPK20, MPPalpha, MRL7, MRLK, MS5, MSD1, mSFC1, MSI1, MSL10, MSL5,
MSL6, MSL9, MSR1, MST1, MT2A, MT2B, MTHFR2, mtLPD2, MTM1, MTM2, MTO1, MUB1, MUB4, MUM2, MUR4, MYA1, MYB0, MYB100, MYB101, MYB102, MYB104, MYB107, MYB111, MYB113, MYB115,
MYB117, MYB118, MYB119, MYB13, MYB14, MYB17, MYB22, MYB26, MYB3, MYB305, MYB36, MYB37, MYB49, MYB5, MYB50, MYB55, MYB58, MYB59, MYB6, MYB61, MYB68, MYB69, MYB7, MYB73, MYB82,
MYB84, MYB85, MYB86, MYB87, MYB9, MYB92, MYB99, MYBC1, MYC4, MYR1, NAC004, NAC005, NAC012, NAC014, NAC028, NAC044, NAC047, NAC049, NAC050, NAC052, NAC057, NAC064, NAC073, NAC077, NAC083,
NAC085, NAC088, NAC095, NAC097, NAC099, NAC100, NAC103, NAC2, NAC3, NAC6, NACA3, NADK1, NADP-ME2, NADP-ME4, NAGS2, NAI2, NAK, NANA, NAP, NAP1;1, NAPRT1, NAS4, NAT7, NAT8, NCBP,
NCED3, NCED6, NCLPP7, NCS1, NdhN, NDL2, NDPK2, NEK2, NEK4, NEK5, Nek7, NET1A, NET1B, NET1C, NET1D, NET3A, NET4A, NF-YA2, NF-YA4, NF-YA5, NF-YA6, NF-YA9, NF-YB8, NF-YC11, NF-YC6,
NF-YC8, NFD4, NFU1, NFU3, NGA1, NHL25, NIC1, NIK1, NIK3, NIMIN-2, NIP1, NIP2;1, NIP3;1, NIP4;1, NKS1, NLP7, nMAT1, NodGS, NOI, NOL, NOXY38, NP1, NP3, NPC2, NPGR2,
NPH3, NPH4, NPR1, NPX1, NPY3, NPY4, NPY5, NRAMP1, NRAMP2, NRAMP3, NRB4, NRP1, NRPB3, NRPB6A, NRPC2, NRPD1A, NRPD2A, NRPD2B, NRS/ER, NRT1.8, NRT1.9, NRT1:2, NRT2.3, NSP1, NST-K1,
NST1, NTL, NTL9, NTMC2T6.1, NTMC2T6.2, NTRA, NTT1, NUDT17, NUDT18, NUDT5, NUDT8, NUDX15, NUDX25, NUDX27, NUP1, OBF5, OBP2, OBP3, OCT1, OCT2, OEP7, OFP1, OFP12, OFP16, OFP17,
OFP2, OFP5, OLEO2, OLEO3, OMT1, OPS, OPT3, OPT5, OPT9, ORC3, ORP4C, ORTHL, OST1, OTP43, OTP51, OVA1, OVA2, OXP1, OXS2, OXS3, P4H13, P4H5, PAA1, PAB2, PAB5,
PAC1, PAD3, PAG1, PAH1, PAL3, PAL4, PANK1, PAO5, PAP1, PAP13, PAP17, PAP18, PAP19, PAP2, PAP20, PAP25, PAP28, PAP29, PAPS3, PARP1, PARP2, PBB2, PBC2, PBE1, PBL1,
PBP1, PBS1, PCR1, PCR11, PDCB1, PDCB3, PDCB4, PDE135, PDE340, PDE345, PDF2.1, PDF2.5, PDIL1-5, PDLP1, PDLP7, PDV1, PECT1, PEI1, PELPK2, PEN3, PEPC1, PERK1, PERK14, PERK3, PERK8,
PES1, PES2, PEX11A, PFA-DSP1, PFA-DSP2, PFK5, PG1, PG2, PGA4, PGDH, PGI1, PGIP1, PGK1, PGL5, PGM2, PGP1, PGP10, PGR3, PGR7, PGSIP1, PGSIP3, PHB, PHB3, PHB7, PHP,
PHS2, PHT1;1, PHT1;7, PHT3;3, PHV, PHYB, PHYE, PHYLLO, PI, PID, PID2, PIF3, PIF7, PIL2, PIN3, PIN4, PIN6, PIP1;5, PIP1B, PIP1C, PIP2A, PIP5K2, PIP5K4, PIP5K9, PIR121,
PIRL1, PIT1, PK1B, PLA-I{beta]2, PLC1, PLC8, PLDALPHA1, PLDDELTA, PLIM2b, PLL1, PLL4, PLT2, PMAT1, PMD2, PME3, PME31, PME44, PME7, PMI15, PnsB1, PnsB2, POL, POLD4, POLGAMMA1, POLGAMMA2,
POR C, PP2-A1, PP2-A10, PP2-A2, PP2-A7, PP2-B10, PP2-B11, PP2-B12, PP2-B15, PP2-B4, PP2-B5, PP2A, PP2C52, PP2C74, PPa2, PPAN, PPC1, PPC2, PPC3, PPCK1, PPI2, PPX2, PRA1.F4, PRA1.G2, PRAF1,
PRF1, PRK4, PRK5, PRL, PRL1, PRMT4A, PROPEP4, PROT2, PRP4, PRR9, PRSL1, Prx37, PRXQ, PSAG, PSD, PSD3, PSK1, PSK4, PSK5, PSK6, PSKR2, PSRP4, PSRP6, PSY1, PSY1R,
PTAC18, PTAC2, PTF1, PTL, PTR4, PTR6, PUB13, PUB17, PUB23, PUB29, PUB38, PUB4, PUB43, PUM11, PUM13, PUM17, PUM19, PUM3, PUM4, PUM5, PUM7, PUM9, PUP2, PUP5, PUX1,
PUX3, PUX4, PWP2, PXMT1, PXY, PYD1, PYE, PYL4, PYR1, QC, QRT1, QS, QUL2, QWRF2, RAB1A, RAB7A, RABA1c, RABA1d, RABA1f, RABA1i, RABA4C, RABG3B, RAC10, RAC2, RAC6,
RAD23D, RAD4, RAD51C, RAD9, RALFL13, RALFL28, RALFL3, RALFL33, RAP2.2, RAP2.4, RBL14, RBL15, RBL2, RBL4, RBOH F, RBP1, RBP47C, RCAR1, RCAR3, RCE1, RCF3, RCI2A, RCI2B, RCY1, RD26,
RECA3, REM22, REV, REV1, RFL1, RFR1, RGE1, RGF2, RGL2, RGLG2, RGP2, RGXT1, RHA1A, RHA2B, RHA3B, RHB1A, RHD1, RHD3, RHD6, RHF2A, RHM3, RHS17, RIC10, RIC7, RIN1,
RIN4, RING, RIP1, RIP2, RIP4, RKD1, RKD5, RKF1, RKL1, RKP, RLK4, RLP24, RLP29, RLP37, RLP38, RLP46, RLP56, RLP7, RMA2, RMR1, ROC1, ROC5, ROC7, ROD1, ROP2,
ROP9, ROPGEF10, ROPGEF11, ROPGEF13, ROPGEF2, ROPGEF5, ROPGEF9, ROS4, RPAC43, RPB5E, RPK1, RPK2, RPL, RPL12-B, RPL16A, RPN10, RPS14, RPS17, RPS2, RPS28, RPS4, RPT2, RPT5B, RPT6A, RR12,
RR16, RR2, RR22, RRP41, RRP41L, RRS1, RS2Z33, RSH2, RSL4, RSR4, RSZ22, RTFL12, RTFL13, RTFL17, RTFL18, RTFL19, RTFL2, RTFL3, RTFL7, RTNLB13, RTNLB3, RTV1, RUL1, RUS3, RUXF,
RVE2, RXF12, SAC51, SAG13, SAG21, SAM1, SAMTL, SAP130a, SAR1, SARD1, SARK, SAUR36, SBI1, SBT4.12, SC3, SCAB1, SCAR2, SCL3, SCO3, scpl1, scpl10, scpl14, SCPL15, scpl20, scpl28,
scpl31, scpl35, scpl39, scpl41, SCPL45, scpl47, scpl50, SCPL7, SCR, SCRL20, SCRL21, SCRL9, SCY1, SD1-29, SD2-5, SDG11, SDG21, SDG37, SDH4, SDH8, SDN2, SDP6, SDR1, SDR5, SDS,
SE, SEC, SEC8, SECA2, SEH, SEP4, SERK1, SERK2, SERK5, SETH6, SEU, SFC, SFH3, SFP1, SFR2, SFR6, SGR2, SGR5, SGR9, SHA, SHB, SHM7, SHP1, SHP2, SHT,
SHV3, SHW1, SIG2, SIM, SINAT2, SIP1;2, SIP2;1, SK 11, SK20, SK3, SK4, SK41, SKIP2, SKIP5, SKOR, SKS1, sks11, sks12, sks13, sks17, sks18, SKS6, SLAH1, SLD1, SLD2,
SLK1, SLOMO, SLY1, SLY2, SMP2, SMT2, SNAP29, SNAP33, SNC4, SNF4, SNOR105, SNRK2.2, SOB3, SOB5, SOG1, SOL1, SON1, SOS3, SP1L2, SP1L4, SPA1, SPA3, SPC98, SPDS1, SPDS2,
SPH1, SPI, SPIK, SPK1, SPL, SPL10, SPL12, SPL15, SPL4, SPL5, SPL7, SPP2, SPPL3, SPPL4, SPPL5, SPS1, SPX3, SQE3, SQS1, SR1, SR34b, SRF1, SRF5, SRF6, SRF7,
SRF8, SRG1, SRP3, SRS3, SRS5, SS3, SSI2, SSL3, SSP4b, ST2A, STH, STIPL1, STK, STM, STN1, STP4, STP6, STRS2, STT3A, SUA, SUB1, SUC5, SUF4, SULTR1;3, SULTR2;1,
SULTR3;4, SULTR4;1, SUMO1, SUMO5, SUP, SUR1, SUS1, SUS3, SUS6, SUT2, SUT4, SUVH3, SUVH5, SUVH9, SUVR2, SUVR5, SVL1, SVL3, SWEET12, SWEET3, SWEET4, SWEET8, SWEETIE, SWI1, SYP112,
SYP122, SYP21, SYP23, SYP41, SYP42, SYP61, SYTB, SYTD, TAF2, TAP38, TAPX, TAS1A, TAS1C, TASIR-ARF, TAT3, TBL1, TBL11, TBL14, TBL22, TBL26, TBL28, TBL32, TBL35, TBL36, TBL43,
TBL9, TCH4, TCP1, TCP20, TCP3, TCP4, TCP8, TCP9, TCX2, TDR1, TED4, TES, TET12, TET5, TET6, TFIIB, TFL1, TFL2, TGA7, TGA9, TGG1, TH8, THE1, THO1, THX,
THY-1, Tic20-IV, Tic20-V, Tic22-III, Tic32-IVa, TIFY8, TIM17-2, TIM44-2, TIM8, TIR1, TK1a, TK1b, TKPR2, TLP-3, TLP1, TLP10, TLP3, TLP7, TLP9, TMK1, TMKL1, TMT1, TMT2, TOC120, TOC132,
TOC34, TOC75-IV, TOE2, TOM20-3, TOM22-V, TOP1ALPHA, TOPP2, TOPP5, TOPP6, TOR, TPI, TPK1, TPL, TPPE, TPPH, TPR10, TPR12, TPR16, TPR2, TPS12, TPS13, TPS2, TPS5, TPS7, TRB2,
TRFL10, TRFL6, TRFL7, TRIP-1, TRM12, TRM13, TRM14, TRM15, TRM22, TRM24, TRM28, TRM31, TRM4, TRN1, TRN2, TRP1, TRX1, TRXF1, TSA1, TSD2, TSL, TT10, TT12, TT16, TT5,
TT7, TTL1, TUA1, TUB9, TUBG1, Tudor2, TXR1, TY1, U2.4, U3B, UBA1, UBC22, UBC29, UBC30, UBC31, UBC35, UBC36, UBC6, UBL5, UBP1, UBP13, UBP15, UBP16, UBP18, UBP1A,
UBP20, UBP21, UBP22, UBP23, UBP5, UBQ1, UBQ10, UBQ3, UBQ9, UCC2, UCL1, UCP5, UFO, UGD3, UGE1, UGE3, UGP1, UGT71B1, UGT71B5, UGT71C3, UGT72B3, UGT72E2, UGT74F1, UGT75B1, UGT76C2,
UGT78D2, UGT78D3, UGT84B1, UGT85A1, UMAMIT1, UMAMIT12, UMAMIT15, UMAMIT20, UMAMIT23, UMAMIT29, UMAMIT31, UMAMIT4, UMAMIT40, UMAMIT41, UMAMIT45, UMAMIT8, UNE12, UNE9, UPL4, UPL5, UPS2, URH1, URO, UTR2, UVR3,
UXS6, VAG2, VAL3, VAM3, VAMP711, VAMP713, VAMP721, VAMP725, VAMP727, VAP27-2, VAT1, VCL1, VDAC2, VDAC5, VDD, VEL1, VGDH1, VGDH2, VHA-A2, VHA-A3, VIIIA, VIM5, VIP4, VLN1, VLN2,
VLN4, VOZ1, VPS15, VPS22, VPS28-1, VPS34, VPS35C, VPS46.1, VPS46.2, VPS60.1, VTE5, WAKL1, WAV2, WAVE2, WAVH1, WCRKC1, WHY1, WHY3, WIH1, WIH2, WIN2, WIP1, WIP3, WNK1, WOX12,
WOX13, WOX14, WOX2, WOX4, WOX7, WOX8, WPP1, WPP3, WR3, WRI1, WRKY15, WRKY17, WRKY18, WRKY2, WRKY20, WRKY21, WRKY24, WRKY25, WRKY27, WRKY28, WRKY29, WRKY3, WRKY30, WRKY32, WRKY39,
WRKY4, WRKY41, WRKY47, WRKY49, WRKY51, WRKY54, WRKY59, WRKY62, WRKY65, WRKY74, WRKY8, XBAT32, XBAT34, XBCP3, XCP1, XCP2, XERICO, XGD1, XIF, XIG, XIP1, XLG2, XLG3, XPB2, XRI1,
XTH10, XTH11, XTH14, XTH28, XTH32, XTH4, XTH8, XTH9, XYL4, XYLT, XYP2, YAB2, YSL3, YSL5, YSL8, YUC3, YUC9, ZAC, ZAT, ZAT11, ZCF61, ZEU1, ZFN1, ZFN3, ZFP7,
ZFP8, ZIF1, ZIFL1, ZIFL2, ZIM, ZIP1, ZIP6, ZIP7, ZML1, ZML2, ZPR1, ZPR2, ZR3

Family: Orphan
Product: B-box type zinc finger family protein
GEO sample: GSM1925617
